# carboxylic acid transmembrane transporter activity (GO:0046943)

Organism: Danio rerio
Source: FishEnrichr library GO Molecular Function 2018
Set type: genes annotated to a Gene Ontology molecular function

Genes (39):
- slc16a8 (solute carrier family 16 member 8)
- slc38a4 (solute carrier family 38 member 4)
- slc38a7 (solute carrier family 38 member 7)
- slc38a2 (solute carrier family 38 member 2)
- slc23a2 (solute carrier family 23 member 2)
- slc16a7 (solute carrier family 16 member 7)
- slc38a3b (solute carrier family 38 member 3b)
- slc38a8b (solute carrier family 38 member 8b)
- slc23a1 (solute carrier family 23 member 1)
- slc16a4 (solute carrier family 16 member 4)
- LOC103911912 (monocarboxylate transporter 7)
- slc38a5b (solute carrier family 38 member 5b)
- slc16a1a (solute carrier family 16 member 1a)
- slc38a8a (solute carrier family 38 member 8a)
- slc38a9 (solute carrier family 38 member 9)
- si:ch211-234h8
- slc16a1b (solute carrier family 16 member 1b)
- slc16a6a (solute carrier family 16 member 6a)
- slc25a21 (solute carrier family 25 member 21)
- slc38a11 (solute carrier family 38 member 11)
- zgc:114041 (zgc:114041)
- slc36a1 (solute carrier family 36 member 1)
- slc38a10 (solute carrier family 38 member 10)
- slc16a6b (solute carrier family 16 member 6b)
- slc38a5a (solute carrier family 38 member 5a)
- slc16a3b (solute carrier family 16 member 3b)
- slc38a6 (solute carrier family 38 member 6)
- slc16a12b (solute carrier family 16 member 12b)
- slc16a9b (solute carrier family 16 member 9b)
- slc32a1 (solute carrier family 32 member 1)
- slc16a12a (solute carrier family 16 member 12a)
- slc16a5a (solute carrier family 16 member 5a)
- slc38a3a (solute carrier family 38 member 3a)
- si:dkey-126h10
- slc16a9a (solute carrier family 16 member 9a)
- slc16a5b (solute carrier family 16 member 5b)
- slc16a13 (solute carrier family 16 member 13)
- si:dkey-246g23
- slc36a4 (solute carrier family 36 member 4)
